# lysine catabolic process

Organism: Homo sapiens
Source: Harmonizome dataset GO Biological Process Annotations 2015
Set type: biological process

The chemical reactions and pathways resulting in the breakdown of lysine, 2,6-diaminohexanoic acid. (Gene Ontology, GO_0006554)

Genes (9):
AADAT, AASS, ALDH7A1, DLD, DLST, GCDH, OGDH, PIPOX, SLC25A21

Link: http://amigo.geneontology.org/amigo/term/GO:0006554
